Set: Clonic Seizures
Species: Homo sapiens
Database: Harmonizome dataset DisGeNET Gene-Disease Associations
Description: increased number or decreased threshold for the induction of a seizure characterized by unilateral or bilateral rhythmic jerking movements of the arms and legs caused by alternating contraction and relaxation of muscle (Mammalian Phenotype Ontology, MP_0003996)
Link: https://www.disgenet.org/browser/0/1/0/C0234535
Set type: disease
Association: gene-disease associations curated from genetic association studies
Measurement: genetic association by data aggregation from genome-wide association and other genetic association studies

Genes (119):
CDKL5, SSTR2, SLC2A1, SLC1A2, NOS2, TCF4, CLU, APOE, SLC12A5, TSC2, ALDH18A1, PTGS2, KCNA2, SLC8A1, ACHE, ABCC2, OXT, REST, ABAT, DRD1, FGF2, INS, RBFOX1, SLC8A3, IFNB1,
SLC1A1, PPARA, POLD4, RPS19, MIB1, FOS, CCK, TBCD, LEP, CDK2AP2, CNR1, APEX1, HTR1B, CHRNA4, HTR1A, CNNM2, MECP2, GHRL, SLC6A2, SLC17A7, IMPA1, GRIK1, SLC30A1, GABRA5, FAAH,
IL1B, KCNQ2, TSC1, ALAD, NOS1, PNKP, CRH, GNB3, POLG, GAD2, SST, TRH, OPRK1, REN, SUB1, CHRM1, SYN2, CAT, BCHE, NPY, SOD2, IL6, CHRNA3, DRD3, MPDZ,
GAMT, NGFR, CHRNA5, NRP2, DRD2, ADCYAP1, NXT1, MRPL28, HCN1, CHRNB4, SIGMAR1, LETM1, PRKCD, RPP14, ADRA1B, CHRNA7, ATP7A, LAMTOR2, ABCB1, ADORA2A, SF3B6, BDNF, CHAT, PDYN, ALPL,
PLPPR1, ACAT1, CDKN2A, POLE4, S100A9, SLC6A1, NGF, AGT, PIGM, PAM, KCNJ11, IDH2, MT3, OPRM1, CYP11A1, CDKN2B, PVALB, POMC, FOXG1
